HSFX1 (heat shock transcription factor family, X-linked 1)
Homo sapiens, ChEA3 tissue library, upper GI

Content: genes co-expressed with the factor in samples of this tissue

Co-expressed genes (300):
TP53TG5, FASN, RP4-730K3.3, LAMA5, IGLV5-52, CAPN1, ALG1L6P, MTSS2, TSSK6, MSN, FAM53A, CCDC71, GEMIN8P4, AC090945.1, GTF2IP5, INHA, RP11-274B21.4, ANKRD52, MYOF, TIGD3, PKM, CYP2F2P, GOLGA8K, RPL9P29, G6PD,
PSPHP1, MYH9, EIF4G1, MTX1LP, EGFR, HNRNPA1P59, RP11-565P22.6, RAI1, RP11-598P20.3, ALDOA, TSSK5P, RP11-529F4.1, GTF2IP4, RANGAP1, CRYZP1, CS, BNIP3P11, ALX4, RP11-262H14.5, SRP9P1, C1QL4, PPIAP9, ISY1-RAB43, PKDREJ, HDGF,
NUP188, GANAB, MTCL2, CRYBB2, SEPTIN9, VN1R81P, RP5-961K14.1, XRCC6, UGT1A2P, PCNPP1, MT-CO1, RAVER1, RANP1, PDIA3, AC018641.7, EIF4H, PRPS1P2, NUDT4B, NUDT4P2, OAS3, ARF3, SCD, POLR2A, AC011290.5, ITGB4,
MMP14, PFN1, ZNF572, MYBL2, RP11-458F8.1, SLC25A5P5, HMGA1P8, MFN2, PADI3, PPAN-P2RY11, UGT1A3, ADAR, TRRAP, FAM201B, KLK6, RP11-57B24.1, IQGAP1, KRT9, PRR25, RP11-504G3.4, NCAPD2, EIF3C, POM121, RPS6KA4, HOXD12,
MROH6, FLII, HSPE1P3, WNT3A, USP32P3, LMNB1, HOXD11, ESPL1, ZC3H7B, YBX1, NACC1, KLK14, TKT, RP11-500M8.7, CTD-2010I16.1, SSTR5, ABHD17AP4, OXCT2, ALPP, SENP3, HOXC13, ANXA2P1, EIF5A, RP11-34P13.16, RP11-5P18.10,
ACTN4, TEKTIP1, KRT18P28, LGALS3BP, AHCY, FOXM1, CDC25B, LMNA, SEC16A, ATP5MF-PTCD1, RP13-39P12.2, NUTM2F, TPD52L2, YWHAG, XRCC6P2, IGFL1P1, NEK2P4, HTR6, ULBP3, EEF2, RP11-603B24.2, FKBP8, COL17A1, TLX1, DEFB126,
VAX2, UNC13D, AL109923.1, GOT2, IRAK1, IQCJ-SCHIP1, NUP210, AC112229.1, GAPDH, KCNJ5-AS1, SLC9A3P2, RP11-216L13.21, SLC7A8, AGRN, ILRUN, RP11-434D2.11, AC002985.3, RP11-381E24.1, EN1, SLC25A5P1, RP11-766H1.1, HMX1, GJA3, DUSP5P1, NECAB2,
VOPP1, APH1A, NUTM2G, PRRC2B, ANXA8, ATP2A2, AC000078.5, YBX1P2, UBQLN1, PRKDC, ANLN, ADRA1B, CENPB, PRRC2A, RP11-571M6.15, SH2D2A, ESPNL, DARS2, AC078899.1, RP11-550F7.1, POLD2P1, GTF2IP23, CAPRIN1, DLST, IL38,
TPX2, LLNLR-304A6.2, RP11-761N21.2, CHMP4B, ATP1A1, LPCAT1, TVP23C-CDRT4, PAX7, RP4-641G12.4, LAMP1, CCT5, RAPGEF1, PXN, RCC2, WNT8B, SF3B3, SPR, PSMD2, KRT74, LHX3, PGAM1, RPN2, UGT1A6, RP11-96O20.4, LDHA,
NHSL3, SMG5, SACK1H, PRPF8, IARS2, KRT8P5, CCT3, TAS2R38, ABHD16B, RUSF1, DAG1, EEF1A1P16, PPP1R26, MINK1, HMGA1, RP11-1223D19.5, MCM7, PLEKHF1, KCNH4, TAGLN2, HOXC10, CCAR2, CHCHD2P8, CHRM4, SUMF2,
TMEFF1, SNRNP200, RP11-989E6.13, EIF3B, OR7C2, RP11-108O10.8, CDH3, HDLBP, YWHAZP2, RP11-110I1.5, SPATA46, RP11-540B6.2, U2AF2, UBQLN4P1, NKX1-2, ZNF488, DIAPH1, TBC1D2, WNT7B, AC096582.9, RP4-738P11.4, P4HB, HCFC1, ELF4, ATP5F1B,
FSCN1, MYBBP1A, CSE1L, RP11-390G14.1, ARHGAP23, VAV2, ST13P4, TTLL12, IGFBP6, SPANXA1, SPANXA2, AP000349.1, AP000349.2, ACTG1P24, HOXC9, GAPDHP38, SENP3-EIF4A1, FERMT1, SRC, ARHGDIA, CORO1C, SURF4, RP11-343C2.11, HNRNPA1P26, VSTM5
